GO term: mRNA N1-methyladenosine dioxygenase activity
Species: Homo sapiens
Database: Gene Ontology annotations
Description: Catalysis of the oxidative demethylation of N1-methyladenosine RNA, with concomitant decarboxylation of 2-oxoglutarate and releases oxidized methyl group on N1-methyladenosine as formaldehyde.
Identifier: GO:1990930
Parent terms: is a oxidative RNA demethylase activity
Aspect: molecular function
Evidence codes: IDA direct assay; IEA electronic annotation

Genes annotated directly (1):
- ALKBH3 (alkB homolog 3, alpha-ketoglutarate dependent dioxygenase): enables, IDA PMID:26863196; IDA PMID:26863410; IEA
